MANEA
Homo sapiens, miEAA, NPInter mature

microRNAs (23):
- hsa-miR-142-3p
- hsa-miR-143-3p
- hsa-miR-147a
- hsa-miR-153-3p
- hsa-miR-193b-3p
- hsa-miR-29a-3p
- hsa-miR-3074-3p
- hsa-miR-3127-5p
- hsa-miR-3148
- hsa-miR-3152-3p
- hsa-miR-3180-3p
- hsa-miR-365a-3p
- hsa-miR-373-3p
- hsa-miR-410-3p
- hsa-miR-493-3p
- hsa-miR-539-5p
- hsa-miR-580-3p
- hsa-miR-606
- hsa-miR-616-3p
- hsa-miR-633
- hsa-miR-641
- hsa-miR-888-3p
- hsa-miR-944
